regulation of cell cycle process (GO:0010564)
Caenorhabditis elegans, WormEnrichr library GO Biological Process GeneRIF

Set type: genes linked to the term through PubMed papers that mention both

Genes (17):
- bub-1 (Mitotic checkpoint serine/threonine-protein kinase bub-1)
- bub-3 (Mitotic checkpoint protein bub-3)
- cdc-42 (Cell division control protein 42 homolog)
- cdk-1 (Cyclin-dependent kinase 1)
- fzy-1 (WD repeat-containing protein fzy-1)
- glp-1 (glp-1/Notch intracellular domain)
- hda-1 (Histone deacetylase 1)
- let-502 (Rho-associated protein kinase let-502)
- lin-39 (Homeobox protein lin-39)
- mdf-1 (uncharacterized protein)
- pch-2 (Putative pachytene checkpoint protein 2)
- plk-1 (Serine/threonine-protein kinase plk-1)
- rhgf-2 (DH domain-containing protein)
- san-1 (BUB1 N-terminal domain-containing protein)
- set-2 (Histone-lysine N-methyltransferase set-2)
- ubxn-3 (UBX domain-containing protein 3)
- wrn-1 (ATP-dependent helicase wrn-1)
